Organism: Mus musculus
Source: MSigDB 2026.2.Mm, GO biological process

Members (14):
Ankrd1, Atm, Atr, Cdkn2a, Ddx5, Eef1e1, Hic1, Ing4, Pla2r1, Pmaip1, Spred1, Spred2, Zfp385a, Znhit1

Gene set: GOBP_POSITIVE_REGULATION_OF_DNA_DAMAGE_RESPONSE_SIGNAL_TRANSDUCTION_BY_P53_CLASS_MEDIATOR
positive regulation of DNA damage response, signal transduction by p53 class mediator
Exact source: GO:0043517
